Gene group: LGI family (LGI)
Organism: Homo sapiens
Source: HGNC gene groups
References: PMID:16014869.
Identifier: HGNC group 1841

Members (4):
- LGI1 (leucine rich glioma inactivated 1)
- LGI2 (leucine rich repeat LGI family member 2)
- LGI3 (leucine rich repeat LGI family member 3)
- LGI4 (leucine rich repeat LGI family member 4)
